# preaxial polydactyly II

Organism: Drosophila melanogaster
Source: Alliance of Genome Resources disease annotations
Evidence codes: IEA electronic annotation

A polydactyly characterized by the presence of 3 phalanges within the thumb that has material basis in heterozygous mutation in the ZRS, a regulatory element of SHH, on chromosome 7q36.

Associated genes (2):
- hh (hedgehog): implicated via orthology, IEA based on SHH (Hsa)
- lili (lilipod): implicated via orthology, IEA based on LMBR1 (Hsa)

Identifier: DOID:0060986
Synonyms: polydactyly of a triphalangeal thumb; POLYDACTYLY OF TRIPHALANGEAL THUMB; PPD2; TPT; TPT-PS syndrome; triphalangeal thumb with polydactyly
Parent terms: is a autosomal dominant disease; is a Congenital Foot Deformities; is a Preaxial Polydactyly
